Organism: Homo sapiens
Source: miEAA, miRPathDB Reactome mature

microRNAs (1):
hsa-miR-484

microRNA set: Formation of HIV elongation complex in the absence of HIV Tat
